Organism: Rattus norvegicus
Source: Rat Genome Database disease ontology annotations
Evidence codes: ISO sequence orthology

Genes annotated directly (3):
- Gnptab (N-acetylglucosamine-1-phosphate transferase subunits alpha and beta): ISO from ClinVar PMID:16199547
- Gnptg (N-acetylglucosamine-1-phosphate transferase subunit gamma): ISO from ClinVar PMID:24033266
- Mcoln1 (mucolipin TRP cation channel 1): ISO from CTD PMID:20864526

Further genes annotated to more specific terms (6):
Abcc8, Neu1, Chpt1, Myo5b, Cdc42, Stx3

Disease: mucolipidosis
A lipid storage disease that is characterized by increased storage of carbohydrates and lipids.
Identifier: DOID:0080488
Synonyms: mucolipidoses
Parent terms: is a lipid storage disease
Child terms with annotated genes: mucolipidosis II alpha/beta (2); mucolipidosis III alpha/beta (1); mucolipidosis type IV (1); mucolipidosis III gamma (1); glycoproteinosis (9)
